mmu-miR-7236-3p
Mus musculus, DIANA-TarBase v9

Targets supported by HITS-CLIP (3):
- Ago1 (argonaute RISC catalytic subunit 1)
- Cdkn1b (cyclin dependent kinase inhibitor 1B)
- Klhl42 (kelch-like 42)
